Organism: Mus musculus
Source: miEAA, GO Annotations indirect mature

microRNAs (164):
mmu-let-7b-5p mmu-miR-103-3p mmu-miR-10a-5p mmu-miR-10b-5p mmu-miR-1187 mmu-miR-1195 mmu-miR-1197-3p mmu-miR-1198-5p mmu-miR-1199-5p mmu-miR-124-3p mmu-miR-1251-5p mmu-miR-125a-3p mmu-miR-125b-2-3p mmu-miR-125b-5p mmu-miR-128-3p mmu-miR-129-1-3p mmu-miR-129-2-3p mmu-miR-129-5p mmu-miR-134-5p mmu-miR-136-5p mmu-miR-137-3p mmu-miR-141-3p mmu-miR-142a-5p mmu-miR-149-5p mmu-miR-151-5p
mmu-miR-155-5p mmu-miR-15a-5p mmu-miR-15b-5p mmu-miR-16-5p mmu-miR-17-5p mmu-miR-181a-5p mmu-miR-187-3p mmu-miR-1896 mmu-miR-1904 mmu-miR-190a-5p mmu-miR-1927 mmu-miR-1929-5p mmu-miR-1933-3p mmu-miR-1936 mmu-miR-1946a mmu-miR-1946b mmu-miR-1948-3p mmu-miR-195a-5p mmu-miR-19a-3p mmu-miR-19b-3p mmu-miR-1b-5p mmu-miR-202-5p mmu-miR-204-5p mmu-miR-208a-5p mmu-miR-210-3p
mmu-miR-21a-5p mmu-miR-22-3p mmu-miR-223-3p mmu-miR-224-5p mmu-miR-23a-3p mmu-miR-23b-3p mmu-miR-24-3p mmu-miR-27a-3p mmu-miR-290a-5p mmu-miR-292a-5p mmu-miR-296-3p mmu-miR-297a-5p mmu-miR-297b-3p mmu-miR-297b-5p mmu-miR-297c-5p mmu-miR-298-5p mmu-miR-301b-3p mmu-miR-3065-5p mmu-miR-3066-5p mmu-miR-3075-5p mmu-miR-3076-5p mmu-miR-3079-5p mmu-miR-3082-5p mmu-miR-3089-5p mmu-miR-3095-5p
mmu-miR-3098-3p mmu-miR-3105-3p mmu-miR-3109-3p mmu-miR-3110-5p mmu-miR-3112-5p mmu-miR-324-3p mmu-miR-329-3p mmu-miR-338-3p mmu-miR-338-5p mmu-miR-339-5p mmu-miR-340-5p mmu-miR-342-3p mmu-miR-344-3p mmu-miR-344c-3p mmu-miR-344d-3p mmu-miR-344e-3p mmu-miR-344f-3p mmu-miR-3471 mmu-miR-3473c mmu-miR-3473d mmu-miR-34a-5p mmu-miR-34b-5p mmu-miR-351-5p mmu-miR-362-3p mmu-miR-363-5p
mmu-miR-376b-3p mmu-miR-381-3p mmu-miR-384-3p mmu-miR-410-3p mmu-miR-425-5p mmu-miR-429-3p mmu-miR-434-3p mmu-miR-448-3p mmu-miR-449a-5p mmu-miR-453 mmu-miR-465a-5p mmu-miR-465b-5p mmu-miR-465c-5p mmu-miR-466a-3p mmu-miR-466a-5p mmu-miR-466b-3p mmu-miR-466c-3p mmu-miR-466d-3p mmu-miR-466d-5p mmu-miR-466e-3p mmu-miR-466e-5p mmu-miR-466f-3p mmu-miR-466h-3p mmu-miR-466i-3p mmu-miR-466i-5p
mmu-miR-466k mmu-miR-466l-3p mmu-miR-466l-5p mmu-miR-466m-3p mmu-miR-466n-3p mmu-miR-466o-3p mmu-miR-466p-3p mmu-miR-466p-5p mmu-miR-467a-5p mmu-miR-467g mmu-miR-497a-5p mmu-miR-503-5p mmu-miR-505-5p mmu-miR-511-3p mmu-miR-5116 mmu-miR-5119 mmu-miR-5125 mmu-miR-5135 mmu-miR-539-3p mmu-miR-541-5p mmu-miR-546 mmu-miR-582-5p mmu-miR-590-3p mmu-miR-590-5p mmu-miR-665-3p
mmu-miR-669f-3p mmu-miR-669i mmu-miR-669j mmu-miR-669m-3p mmu-miR-674-5p mmu-miR-706 mmu-miR-709 mmu-miR-758-3p mmu-miR-760-5p mmu-miR-7a-5p mmu-miR-7b-5p mmu-miR-873a-5p mmu-miR-876-5p mmu-miR-9-5p

microRNA set: extrinsic apoptotic signaling pathway via death domain receptors (GO:0008625)
